MOG-G-UVW
Homo sapiens, Enrichr library DepMap WG CRISPR Screens Sanger CellLines 2019

Set type: genes whose CRISPR knockout reduces the fitness of a cancer cell line
Resource: https://depmap.org/

Genes (482):
BPTF HIKESHI IFNA5 GFER NDOR1 MCMDC2 TGFBR1 INTS12 COX6C ZRANB2 SMIM20 WDR24 NDUFB6 KANSL1 ITGAV NSMCE4A EHMT2 MIS18BP1 PPP2CB UBE2H EP300 MRPS5 SKP2 MRPS33 DNLZ
CDK6 SGCD COXFA4 ZMAT5 POC1B-GALNT4 UFM1 CFLAR LSM10 RPRD1B ZNFX1 FAM50A SEC22C ARFRP1 ORC5 VHL GSK3B VPS50 OLA1 AP3S1 ZBED11 FAAP20 UGT1A8 CRLS1 COX7C H2AC19
MAP2K4 LACC1 GTF2H2 PELO C2orf15 TUBG2 PNMA6A MAD2L1BP SFSWAP RCOR1 RNF4 CSNK2A1 UGT1A5 MED8 PARP11 BCORL1 PTGES3 PIK3R4 ATP5MF ZBTB41 SETDB2 CMC1 TAF8 PA2G4 ARPC3
NDUFB10 WDR74 MRPS18C RUMY4 ASH2L BRD8 GYPB CFAP47 KRTAP20-3 RCN2 MRPL30 RALGAPA2 TTF1 DEFB129 ZNF730 CENPO CCDC82 WDR55 CDCA5 GATAD1 HNRNPH3 EAF1 SUCLA2 CENPH ACSL3
BTBD7 PRAMEF11 ELP6 LMAN2L ZNF780A SPEF2 PTMS GOLT1B HMGB1 ALG13 MTNAP1 JTB NFYB C12orf75 HMGN1 INTS5 AP1G1 NARS2 EMC7 PCMTD1 TIMM29 WARS2 C6orf89 ARL6IP1 ZNF486
BECN1 RB1CC1 CCDC174 GTF3C3 AGBL3 MED12 ADAM23 CD48 UBIAD1 MIS18A PAPPA RPS19BP1 PRKAR1A KLF16 MRPS18A RAB1A OIP5 FXN MLST8 NHLRC2 SNTA1 CAB39 ZC3H13 DCTN4 TADA2B
GMNN PCDHA8 MRPL11 LLPH MRPL3 SMS NXF2 TAF2 TIMM23 MRPL37 GNB1 CYP3A43 LCE2B NCKAP1 IMMT MARK2 SMIM3 RANBP1 FAR2 TM2D2 MPHOSPH6 LAGE3 MSANTD4 MRPS25 RRAGC
SAT2 DIAPH3 SLTM DYNLL1 PRDM10 NAPB RGPD2 FAM133B RSPH9 ISY1-RAB43 TACC3 ING3 STAG1 PTEN MIA2 MET PAF1 FCER1A NDC1 GPX4 ZNF689 YWHAE C1S MRPL32 CNOT1
H3C15 UBA5 MRPL23 RNF24 RPL29 ECM2 PRPF39 RANBP2 PTK2 CSTF1 MED29 ZNF98 CCDC86 MMGT1 FDXR DTWD1 PHGR1 RFC1 ASCC3 ZNF570 CBX3 TRAPPC13 EXOSC1 ST3GAL6 ASCC1
RAB18 ZNF320 LAMTOR2 ORC3 FRG2C DAZL VTI1B NSMCE1 MRPL10 DDX11 TFAM CTAGE9 RAP1GDS1 NUCKS1 HMGCLL1 A1CF IQCB1 SRF TMEM184C NMT1 KDM8 RAB6A INTS15 CCNB1 SNX1
SAR1A TCEAL9 LRRC28 WNK1 H4C11 H2BC26 KRTAP5-7 ZNHIT6 ASNS MRPL17 POTEG RRP36 DDX50 PPP2R2A SCAF1 SCG5 PPP3CB LAMTOR4 MPPE1 NUP35 KRTAP5-3 NSMCE3 ATP5MGL GTF3C5 ICE2
NELFE CKS2 ATP5MJ MRPL39 RPP25L NAE1 CCDC148 COX19 H2AC12 NDUFAF1 TAF4 GLRX5 NDUFS5 H2AC11 THAP12 REV3L RGS13 ZNF181 RPS6KB1 ACLY OSTC VARS2 RPL10 C3orf62 ACTR1A
SUPT4H1 TAF5L ZNF431 CCDC121 TLK2 MCPH1 CACNG6 RUNX2 CFAP221 SRPRB EIF4E2 SEC62 ZNF212 UBC YWHAZ NDUFA5 VCL GPHRA VPS41 ZNF630 UFC1 TRIM37 IL36R SLC25A40 TBC1D10C
LUC7L2 GFM2 CARM1 WDR46 SHQ1 DENND1C KRTAP5-8 SPANXA2 DNAJB6 FMC1-LUC7L2 ARL14EPL NOC4L NSMCE2 RAB3C BLOC1S6 GET1 TOMM20 UBE2D2 NUP58 C3orf38 PRKRIP1 THG1L MAP1LC3B ALG10B MRPL45
PTMA MRPL58 PPP2R3C C2orf76 DNAAF10 SGF29 PDCL2 CNTNAP3B USP18 GPHRB CENPT BTAF1 PNPLA8 ANKMY2 BARD1 ELP2 CIMIP1 ZNF143 NOC3L VRK1 NELFA BNIP3 IL18 DPM1 CDS2
CT83 NASP ZNF721 ARHGEF12 ZMAT2 SPEM2 NRBF2 ISG15 GTF2H4 ADAR XPO5 GTF2H3 KPNA4 ARHGAP11A DNMT1 VPS16 TADA2A ERVV-2 SKAP2 AASDHPPT DCPH1 ATP5F1C LARP1B PRKRA TRA2A
FLVCR2 MROH9 XRN1 NOLC1 LCMT1 GLMN DDX51 PPRC1 ADGRE1 KIF3A H3C1 AGR3 MYH9 UQCRQ GLOD4 AKTIP ANKRA2 DEFB128 BMP3 PERP DNAJC19 YTHDF2 UBP1 GTSE1 MED26
TRMT10C ABHD13 FOLH1 CNOT9 SNX6 NOP53 SP110 NT5DC3 SLC30A9 USP7 POLR1D RNF103-CHMP3 FAM86C1P CD9 CMTR1 NDUFS2 GTF3C4 COQ7 ZNF69 SARS2 PRAMEF10 CMIP ATF2 LYRM7 HSCB
TXNDC12 DEFB4A CD244 FAM133A ARHGAP35 PSG2 POLR1E MMS19 NOTCH2NLA TAF1D TELO2 ATP5PD UVRAG ZNF559 H3C2 MATR3 ALG5 PAXBP1 MRPL19 RWDD2B ERCC6L NUP42 PTPA CYFIP1 METAP1
FZR1 MS4A7 MRPS11 FAM91A1 ATP5F1B NAIP RAD52
